GO term: activation of GTPase activity
Species: Saccharomyces cerevisiae S288C
Database: Gene Ontology annotations
Description: Any process that initiates the activity of an inactive GTPase through the replacement of GDP by GTP.
Identifier: GO:0090630
Parent terms: is a positive regulation of GTPase activity
Aspect: biological process
Evidence codes: IDA direct assay; IGI genetic interaction

Genes annotated directly (2):
- GYP6 (GTPase-activating protein GYP6): involved in, IDA PMID:8441469
- MDR1 (GTPase-activating protein MDR1): involved in, IGI with YPT31, YPT32 PMID:15574876
